Organism: Mus musculus
Source: Mouse Genome Informatics, Mammalian Phenotype annotations of single-gene genotypes

Genes whose perturbation gives this phenotype (2):
- Lepr (leptin receptor): Lepr<db-Nokl>/Lepr<db-Nokl> PMID:34390703; Lepr<db>/Lepr<db> PMID:34390703; Lepr<db>/Lepr<db-Nokl> PMID:34390703
- St8sia3 (ST8 alpha-N-acetyl-neuraminide alpha-2,8-sialyltransferase 3): St8sia3<em1Yich>/St8sia3<em1Yich> PMID:31455764; St8sia3<em2Yich>/St8sia3<em2Yich> PMID:31455764; St8sia3<em3Yich>/St8sia3<em3Yich> PMID:31455764

Phenotype: abnormal peptide metabolism
any anomaly in the chemical reactions and pathways involving a peptide, including metabolic, catabolic and biosynthetic processes
Identifier: MP:0013246
Parent terms: is a abnormal metabolism
